Organism: Homo sapiens
Source: miEAA, NPInter precursor

microRNAs (1):
hsa-mir-137

microRNA set: NONHSAG043431
